Organism: Candida albicans SC5314
Source: Candida Genome Database phenotype annotations

Genes whose perturbation gives this phenotype (13):
- BRG1 (GATA-type transcription factor BRG1): overexpression, aneuploid, classical genetics, wrinkled colonies PMID:22757963
- CWT1 (Cwt1p): null, homozygous diploid, classical genetics, small and wrinkled colonies PMID:19908200
- CDH1 (Cdh1p): null, homozygous diploid, classical genetics, smaller colonies with uneven edges PMID:21398510
- ULP2 (SUMO protease): null, homozygous diploid, classical genetics, wrinkled colonies with filamentous cells PMID:36574460
- YCK2 (serine/threonine protein kinase): null, homozygous diploid, classical genetics, wrinkled colonies with rough surface PMID:29107946
- HFL1 (DNA polymerase epsilon noncatalytic subunit): null, homozygous diploid, classical genetics PMID:24450762
- RBF1 (Rbf1p): null, homozygous diploid, classical genetics PMID:24450762
- GCN4 (amino acid starvation-responsive transcription factor): null, homozygous diploid, classical genetics, forms smooth colonies on GlcNAc medium instead of filamentous colonies as does wild-type PMID:22406769
- SFL2 (Sfl2p): null, homozygous diploid, classical genetics, Pal's or Spider agar, colonies are smooth PMID:20023067; null, heterozygous diploid, classical genetics, Spider agar, colonies are wrinkled, like wild-type, but lack the peripheral fringe of hyphae PMID:20023067
- CAALFM_C103750WA (uncharacterized protein): null, homozygous diploid, classical genetics, smoother colonies than wt PMID:38786671
- SGT1 (co-chaperone): repressible, heterozygous diploid, classical genetics, repressive conditions, doxycycline or tetracycline, wrinkly colonies PMID:22970302
- DPB4 (DNA polymerase epsilon noncatalytic subunit): null, homozygous diploid, classical genetics PMID:24450762
- GCN2 (serine/threonine-protein kinase): null, homozygous diploid, classical genetics, forms smooth colonies on GlcNAc medium instead of filamentous colonies as does wild-type PMID:22406769

Phenotype: colony shape: abnormal
The shape of colonies of cells growing on a solid substrate.
